# cAMP metabolic process (GO:0046058)

Organism: Danio rerio
Source: FishEnrichr library GO Biological Process 2018
Set type: genes annotated to a Gene Ontology biological process

Genes (9):
adcy1a, adcy1b, adcy3a, adcy5, adcy6a, adcy6b, adcy8, si:ch211-132f19, si:dkey-206f10
